Organism: Schizosaccharomyces pombe
Source: Gene Ontology annotations
Aspect: cellular component
Evidence codes: IDA direct assay

Genes annotated directly (2):
- skp1 (SCF ubiquitin ligase complex subunit Skp1): part of, IDA PMID:25165823
- fbh1 (DNA helicase I, ubiquitin ligase F-box adaptor Fbh1): part of, IDA PMID:25165823

GO term: single-stranded DNA-dependent ATP-dependent DNA helicase complex
A protein complex that possesses single-stranded DNA-dependent DNA helicase activity.
Identifier: GO:0017117
Synonyms: ssDNA-dependent ATP-dependent DNA helicase complex
Parent terms: is a DNA helicase complex
